Organism: Homo sapiens
Source: DisGeNET, curated associations
Class: Disease or Syndrome

Associated genes (5):
- KRT17 (keratin 17): score 0.70; CTD, GENOMICS_ENGLAND; 0 papers
- KRT16 (keratin 16): score 0.60; CTD; 0 papers
- KRT6A (keratin 6A): score 0.40; CTD; 0 papers
- KRT6B (keratin 6B): score 0.34; CTD; 0 papers
- KRT10 (keratin 10): score 0.30; GENOMICS_ENGLAND; 2 papers

Disease: Pachyonychia Congenita
UMLS: C0265334
